# Hereditary Factor XI Deficiency

Organism: Homo sapiens
Source: DisGeNET, all sources
Class: Disease or Syndrome

Score 0.3 or more (1):
F11

Score 0.1 to 0.3 (1):
- F11-AS1 (F11 antisense RNA 1)

Score below 0.1, mostly text-mined (5):
F3 COX8A F9 VWF NR4A3

UMLS: C0015523
